microRNA set: AXL
Species: Homo sapiens
Database: miEAA, miRTarBase mature

microRNAs (18):
- hsa-miR-1-3p
- hsa-miR-10a-5p
- hsa-miR-10b-5p
- hsa-miR-122-5p
- hsa-miR-155-5p
- hsa-miR-3163
- hsa-miR-339-5p
- hsa-miR-34a-5p
- hsa-miR-34c-5p
- hsa-miR-375-3p
- hsa-miR-4421
- hsa-miR-4684-5p
- hsa-miR-548c-3p
- hsa-miR-5699-3p
- hsa-miR-593-3p
- hsa-miR-6732-3p
- hsa-miR-6818-3p
- hsa-miR-6895-3p
